Organism: Homo sapiens
Source: Enrichr library PFOCR Pathways 2023
Set type: genes read from a pathway figure of a published paper
Resource: https://pfocr.wikipathways.org/

Genes (9):
BRAF GSK3B MYC PDK1 PTEN SIRT1 SRC TSC1 TSC2

Gene set: PMC4089452 F2
Study: PMC4089452
